negative regulation of immunoglobulin production (GO:0002638)
Homo sapiens, miEAA, GO Annotations indirect mature

microRNAs (4):
hsa-miR-18a-5p, hsa-miR-19a-3p, hsa-miR-183-5p, hsa-miR-335-5p
